# hypercholesterolemia, familial, 4

Organism: Homo sapiens
Source: GenCC gene-disease validity submissions

Genes (1):
- LDLRAP1 (low density lipoprotein receptor adaptor protein 1): definitive (autosomal recessive, ClinGen) PMID:11326085 PMID:12221107; strong (autosomal recessive, Genomics England PanelApp); strong (autosomal recessive, Labcorp Genetics (formerly Invitae)) PMID:11326085 PMID:12464675; strong (autosomal recessive, PanelApp Australia) PMID:4351242; 1 more

Identifier: MONDO:0011374
